Organism: Bos taurus
Source: Gene Ontology annotations
Aspect: cellular component
Evidence codes: EXP inferred from experiment; IBA biological aspect of ancestor; IDA direct assay; IEA electronic annotation; ISS sequence or structural similarity

Genes annotated directly (14):
- CDC50A (cell division cycle 50 P4-ATPase accessory subunit A): located in, EXP PMID:21454556; IEA
- GNAT2 (G protein subunit alpha transducin 2): is active in, IBA | located in, ISS; IEA
- GUCA1A (guanylate cyclase activator 1A): is active in, IBA | located in, IDA PMID:9620085; IEA
- GUCA1B (guanylate cyclase activator 1B): is active in, IBA | located in, EXP PMID:9620085; IEA
- MYO3A (myosin IIIA): is active in, IBA
- MYO3B (myosin IIIB): is active in, IBA | located in, IEA
- PCARE (photoreceptor cilium actin regulator): is active in, IBA | located in, IEA
- PDC (phosducin): located in, EXP PMID:10866677; IEA
- RCVRN (recoverin): located in, EXP PMID:1672047; IEA
- RDH12 (retinol dehydrogenase 12): located in, ISS
- REEP6 (receptor accessory protein 6): located in, ISS
- SAG (S-antigen visual arrestin): is active in, IBA | located in, IDA PMID:7515057; IEA
- USH1C (USH1 protein network component harmonin): is active in, IBA
- USH1G (USH1 protein network component sans): is active in, IBA | located in, IEA

Genes annotated directly: located in, IEA (22):
- ADGRV1 (adhesion G protein-coupled receptor V1)
- AIPL1 (aryl hydrocarbon receptor interacting protein like 1)
- BBS4 (Bardet-Biedl syndrome 4)
- CEP250 (centrosomal protein 250)
- CERKL (ceramide kinase like)
- CIB2 (calcium and integrin binding family member 2)
- CRB1 (crumbs cell polarity complex component 1)
- CROCC (ciliary rootlet coiled-coil, rootletin)
- EPB41L4A (erythrocyte membrane protein band 4.1 like 4A)
- EPB41L4B (erythrocyte membrane protein band 4.1 like 4B)
- FAM161A (FAM161 centrosomal protein A)
- KIFAP3 (kinesin associated protein 3)
- MAGI2 (membrane associated guanylate kinase, WW and PDZ domain containing 2)
- MYO7A (myosin VIIA)
- PTPN3 (protein tyrosine phosphatase non-receptor type 3)
- RD3 (RD3 regulator of GUCY2D)
- RHO (rhodopsin)
- RP1 (RP1 axonemal microtubule associated)
- RS1 (retinoschisin 1)
- STX3 (syntaxin 3)
- USH2A (usherin)
- USP45 (ubiquitin specific peptidase 45)

Genes annotated directly: located in, IEA; ISS (6):
- ARR3 (arrestin 3)
- ASRGL1 (asparaginase and isoaspartyl peptidase 1)
- CFAP418 (cilia and flagella associated protein 418)
- DRAM2 (DNA damage regulated autophagy modulator 2)
- GNAT1 (G protein subunit alpha transducin 1)
- IMPG1 (interphotoreceptor matrix proteoglycan 1)

Genes annotated directly: located in, ISS; IEA (7):
EPB41L5 GUK1 IDH3G OPN1SW PRPH2 SLC2A1 SNAP25

GO term: photoreceptor inner segment
The inner segment of a vertebrate photoreceptor containing mitochondria, ribosomes and membranes where opsin molecules are assembled and passed to be part of the outer segment discs.
Identifier: GO:0001917
Parent terms: is a cellular anatomical structure
Child terms with annotated genes: photoreceptor inner segment membrane (1)
